GOBP_REGULATION_OF_LONG_TERM_NEURONAL_SYNAPTIC_PLASTICITY
Homo sapiens, MSigDB 2026.2.Hs, GO biological process

regulation of long-term neuronal synaptic plasticity

Exact source: GO:0048169

Members (19):
- APP (amyloid beta precursor protein)
- CAMK2B (calcium/calmodulin dependent protein kinase II beta)
- DLG4 (discs large MAGUK scaffold protein 4)
- DRD2 (dopamine receptor D2)
- FMR1 (fragile X messenger ribonucleoprotein 1)
- FXR1 (FMR1 autosomal homolog 1)
- FXR2 (FMR1 autosomal homolog 2)
- GRM5 (glutamate metabotropic receptor 5)
- KIT (KIT proto-oncogene, receptor tyrosine kinase)
- NETO1 (neuropilin and tolloid like 1)
- NEURL1 (neuralized E3 ubiquitin protein ligase 1)
- NPTN (neuroplastin)
- RAB11A (RAB11A, member RAS oncogene family)
- RAB5A (RAB5A, member RAS oncogene family)
- RAB8A (RAB8A, member RAS oncogene family)
- SHANK3 (SH3 and multiple ankyrin repeat domains 3)
- SYNGR1 (synaptogyrin 1)
- SYNPO (synaptopodin)
- SYP (synaptophysin)
